Set: hsa-miR-4531
Species: Homo sapiens
Database: Harmonizome dataset TargetScan Predicted Nonconserved microRNA Targets
Link: http://www.targetscan.org/cgi-bin/targetscan/vert_70/targetscan.cgi?mirg=hsa-miR-4531
Set type: microRNA
Association: target gene-microRNA associations predicted using nonconserved miRNA seed sequences
Measurement: association by computational motif search

Genes (538):
LRRC1, IRF6, QTMAN, PTPRC, COL10A1, VCF1, APOC4, NAALAD2, SPANXN1, DCHS2, SPAG5, TTLL7, PLCL2, VEZF1, PDE1C, PDE12, ZSCAN5B, TBL1X, ZNF555, PNRC2, PPP2R3A, XAGE2, SGO1, XAGE3, NDUFB5,
ZNF385D, CAMK2N1, PLOD2, PLS3, ELL, SAPCD1, LRIF1, AKTIP, CLEC12B, DISP2, SP100, MMD, AGR2, ARMC3, SESN1, SLCO6A1, KCNA3, SVBP, PITPNC1, TMPO, DEGS1, STRIP2, CD276, ALOXE3, CER1,
PRICKLE1, BPGM, ZNF148, TMED5, CHRAC1, MCM8, ARSD, TRIP6, HSF2, ZNF564, STAG3L4, CLN5, PAQR5, PAFAH1B2, QSER1, MED23, TP53TG3, LRRC31, TP53TG3C, TP53TG3B, MPV17L, ZNF248, TBC1D8B, FNDC1, CWC15,
MCPH1, BMP2, ST18, SHROOM1, IVNS1ABP, FCRL2, SMLR1, CADPS2, MTRNR2L7, ZNF880, UBXN2A, HPS1, SMARCAD1, TYW1, FMN2, ZNF24, MAPDA, METTL4, VCL, USP6NL, THRB, SCAF8, ZSCAN30, GPR78, CUX1,
PTGER3, PPM1L, WIPF2, HMGN4, PGLYRP1, PLEKHS1, STK36, APP, SLC35B4, WNT8B, DOK3, CCDC47, PIGK, DDC, CLIP1, GOT2, AMD1, GJA1, BOK, KLRK1, SMR3B, KLRC4-KLRK1, RNFT2, GPAT3, CD53,
ASPH, PATE4, TYW1B, ADAMTS13, MISO1, SUB1, EPHA6, SEC61A2, CDKAL1, CIMIP6, PABIR2, MLF1, KDM4C, ESF1, ZDHHC2, EYA2, MYOZ2, PPP2R2D, DNAJC6, CCP110, ZNF384, KRTAP10-7, ZNF483, CDH20, RTL4,
PRUNE2, PDE3B, LINC02877, RAB22A, ADAMTS9, ANLN, CASP7, EPHA4, BACE1, ADI1, LIN7C, PIWIL2, HSDL2, UMODL1, STRN3, ARHGAP25, PHC1, CALCOCO2, TXNRD1, KRT80, ZDHHC15, DIPK2A, DUSP6, HEPH, B3GLCT,
PLPPR1, ASB12, MYO5B, ZNF587, STAT2, GNRHR, ABHD16A, AKAP17A, PARP14, MCMDC2, ZNF35, COL4A5, NRSN1, FBLN1, GIMAP5, ZBTB26, EYA1, ORMDL2, DEPTOR, SLC15A2, GIMAP1-GIMAP5, PLAGL1, DDX6, C9orf57, FKBP14,
PRH2, MS4A2, MRPL44, STIP1, TRAPPC13, NODAL, ACTN1, TRIM2, PPP3CC, SULT1E1, CYP8B1, TMED2, BLTP3B, KRT4, TMTC2, RBPMS2, SEM1, PNPLA8, CYBB, SLC22A11, SLC35A1, WDR26, GPR180, WASF3, ACP2,
GAD1, SNRNP200, CABP2, SF3A3, ANKRD6, ZNF155, IKZF3, BAAT, NIPA2, ZNF691, PEF1, HADH, MFAP5, SPATA6L, SLN, MED17, SPART, PHF20L1, PLEK, TADA3, HTRA1, SLC1A3, ANKRD39, CPXCR1, TSPAN4,
PHACTR4, ZNF296, CX3CL1, USP36, YAF2, SLC35A3, MAN1A2, ITM2C, FBXL13, NEB, FTCD, YAP1, SCN5A, TNNI1, TMEM127, LRRTM3, RHOBTB3, DACH1, IKZF1, PTS, AQP9, LPXN, EED, RIMKLB, VSIG1,
KRTAP10-11, ZNF12, CLTCL1, MID1, CATSPERT, GK, U2SURP, ZMYND11, EMB, UGDH, PRR3, HADHA, PRSS22, MR1, ETNK1, ATP5MG, HNF4A, ZNF106, IFNAR2, ATP2C1, KLF11, MCM2, FREM2, PGAP4, AKR1E2,
FOXO1, TNFRSF21, CASS4, GTF2H5, PSG5, PSG6, PRP4K, PSG9, ABRA, ZNF681, SYT14, TSPAN12, RBIS, GHR, CES4A, DDX27, PSG3, ARHGAP5, SLC29A1, SYNPR, PSMB2, ADCK1, KLHDC1, USP1, FAM135B,
SCD, OTX1, MTRR, TRPC5, UFM1, CEACAM1, EPB41L3, LPL, SLC26A2, ECHDC3, GULP1, ETFRF1, PWWP2A, MAF, ITPRID1, SPAG16, HS3ST5, ZNF264, PPP5D1P, XPNPEP2, LINC03040, BHMT2, TRMT1L, HACD4, ELF5,
YIPF4, ENTPD3, CELF2, PTP4A1, SCUBE2, OR7D2, NIPSNAP3B, KDELR3, SEPTIN3, LRRK1, DHFR, PPP1R21, RBM24, USP18, PLEKHA5, CCNG1, RAG2, TMPRSS13, ARSB, OXTR, MSANTD3, GFPT2, EDA2R, TCF21, REST,
TWF1, ZDHHC7, UGT3A1, MCC, BICD2, KLF12, SLC44A1, ZNF280C, BSG, ALG1, CSDE1, CYB5D1, FOXP1, ZNF813, TJP1, SCAMP1, SYN1, BSPH1, AFP, HNRNPDL, NARS1, SPINT1, GGPS1, HDX, NES,
GDAP2, FAM227A, SLC12A8, CBX5, RPL37, ZBTB2, FLYWCH1, KRTAP5-9, NUB1, MPP3, OLFML3, INPP5J, FAM161A, CXorf58, SLC9A8, PARD3B, NUS1, ZNF780B, PSG2, TMPRSS11D, HBP1, KLF6, LYSMD1, ZC4H2, DNAJB14,
TOX3, ZNF674, KLHL27, TMPPE, SEMA3C, UBXN4, TSLIG3C, SLC10A3, PPEF2, MAPT, PAICS, P2RY2, SDHC, AKAP1, NLRP2, RLIM, PPP3CA, SPIN3, KIAA0232, TMF1, GNG2, PGAM5, KIT, CCDC169, TET2,
ZNF805, GIPC2, LYPD5, STS, MRTFB, PRKAR1A, ITGA2B, NEBL, ZNF471, TMEM254, RHOG, FZD5, MYLK4, DTD1, CYP2C9, MS4A10, LOXL4, TAF9, DDAH1, METAP1, SELP, SEPTIN11, ELOVL4, RNF19A, RMP64,
SET, F9, DAZL, OBSL1, PRAMEF19, RNF115, SH3RF1, ACTBL2, OAS1, TRAPPC3, ESYT3, VPS29, CFAP65, C19orf53, CDYL, PRMT6, ST3GAL5, MYLK, LOC391003, SFRP4, TOX, CYP2C18, PRSS37, DUSP5, CXCR6,
BTN1A1, ZNF592, DENR, ZNF536, BLCAP, ADAMTS6, SIGLECL1, SLC30A9, ZEB1, UBE3B, PASK, RALGAPB, HEATR5A, TXLNG, VSIG10, RETREG2, ZNF566, SH3TC2, SLC11A2, CCDC3, EMC4, MPP2, TSPEAR, SH3GL2, FBRS,
ERLIN1, CALCR, PCDHA9, TESC, PEX3, ZFP28, CENPS, FAM120C, PRKN, APLNR, CANX, ZSCAN9, PREX2
